Organism: Homo sapiens
Source: Enrichr library Virus-Host PPI P-HIPSTer 2020
Set type: human proteins that interact, or are predicted to interact, with a virus or viral protein
Resource: http://phipster.org/

Genes (68):
ALB, APP, ARF6, ARFIP2, ARFRP1, ARL1, ARL11, ARL13A, ARL2, ARL6, ARL8A, ATM, BAG3, BAZ2B, BRCA1, BRD1, BRD4, BRPF1, CDK2, CECR2, CREBBP, CTNNB1, DYNC1H1, ELAVL1, EP300,
ESR1, EZR, FER, FN1, GFER, GRB2, GRK2, GSK3B, HDAC1, HSPA4, KAT2A, KAT2B, MTSS1, PALS1, PIK3R1, PSMD1, RAB5A, RAD23B, SFN, SIN3A, SMARCA2, SMARCA4, SRC, STAT1, STAT3,
SUMO2, TAP2, TCF7, TNFRSF21, TRIM24, TRIM28, TRIM33, UBC, UBD, UPK1A, VARS1, XCR1, YWHAB, YWHAE, YWHAG, YWHAH, YWHAQ, YWHAZ

Set: Horsepox virus HSPV067 (sulfhydryl oxidase)
